Gene list: myoblast differentiation
Species: Homo sapiens
Database: Harmonizome dataset GO Biological Process Annotations 2015
Description: The process in which a relatively unspecialized cell acquires specialized features of a myoblast. A myoblast is a mononucleate cell type that, by fusion with other myoblasts, gives rise to the myotubes that eventually develop into striated muscle fibers. (Gene Ontology, GO_0045445)
Link: http://amigo.geneontology.org/amigo/term/GO:0045445
Set type: biological process

Genes (21):
- MAML1 (mastermind like transcriptional coactivator 1)
- SHH (sonic hedgehog signaling molecule)
- MAPK12 (mitogen-activated protein kinase 12)
- FGF6 (fibroblast growth factor 6)
- IGF1 (insulin like growth factor 1)
- MBNL1 (muscleblind like splicing regulator 1)
- DTYMK (deoxythymidylate kinase)
- HINFP (histone H4 transcription factor)
- JAG1 (jagged canonical Notch ligand 1)
- HMGCR (3-hydroxy-3-methylglutaryl-CoA reductase)
- ASB2 (ankyrin repeat and SOCS box containing 2)
- RB1 (RB transcriptional corepressor 1)
- CTNNB1 (catenin beta 1)
- REST (RE1 silencing transcription factor)
- LGALS1 (galectin 1)
- NRG1 (neuregulin 1)
- PLG (plasminogen)
- DICER1 (dicer 1, ribonuclease III)
- MAPK14 (mitogen-activated protein kinase 14)
- WNT10B (Wnt family member 10B)
- ISL1 (ISL LIM homeobox 1)
